Transcription factor: SOX21 (SRY-box transcription factor 21)
Species: Homo sapiens
Database: ChEA3, ARCHS4 co-expression library
Content: the 300 genes whose expression follows the factor's most closely across public RNA-seq samples

Co-expressed genes (300):
SOX2, SALL2, SALL1, MARCKSL1, CRB2, RGMA, LRRN1, TSPAN11, VANGL2, DTX4, SOX1, RCOR2, FGFBP3, CACNG7, NES, POU3F2, AUTS2, DDR1, FZD3, CDH2, QKI, SEMA5B, LRIG1, EFS, FGFR1,
GREB1L, CACHD1, SOX3, SMO, RPS27, GLI3, POU3F3, RND2, IGDCC3, HES5, SDK2, SMOC1, NR2F1, NLGN2, CADM4, ILDR2, BOC, CSPG5, TMSB15A, CNTFR, GLI2, ADGRA1, HIP1, ACVR2B, WSCD1,
LLGL1, TTYH1, HNRNPA0, IGF2BP1, PRTG, ADGRL2, MAP2K6, DPYSL3, ID4, RPL41, RPL31, KHDRBS1, TSPAN18, DPYSL5, ZNF219, TEAD2, DCLK2, HSBP1, RHBDL3, FZD7, SALL3, NPAS3, GTF2IP1, FAM181B, CENPV,
SOX9, FZD2, CECR2, ABI2, GPC4, MAGED4B, PTPRZ1, AFDN, FOXB1, PCDH19, RPL37A, IRX1, EPHB2, ZNF532, ZNF423, CELSR2, PTPRS, MEX3A, NTRK2, ZNF618, TOX3, SEMA6A, MEGF10, TCF7L1, CBX1,
GAREM2, PTCH1, WASF3, B4GALNT4, HNRNPA1, KIF1B, RPL6, H3-3A, PCDH8, CSRP2, OTX2, GOLM1, NLGN4X, LIN28A, FEZF1, ZSCAN18, EN2, DPYSL4, IGF2BP2, PLEKHG4B, EFNB2, RFX4, RPL17, MYH10, CBX2,
TCF12, YWHAE, EXTL3, RPL9, NEO1, HS6ST1, CTXN1, RPS19, TRIM24, MACROH2A2, MSI2, GPM6B, ZIC5, SFRP2, SPSB4, NT5DC2, SP9, ATP5MC2, PTN, TUBB2B, CDH4, FOXG1, RPS29, ZNF462, SSBP3,
SP8, IL17RD, H4C3, FIGN, KLHDC8A, SHROOM3, CTNND2, OTX1, MPDZ, HES4, CKB, ADGRL3, MAGED4, MAP6, FAM171A2, METRN, DNALI1, SDC3, HMGCS1, STOX2, EPHA4, POU3F4, MYEF2, MTCL2, MDK,
JAM2, TRIM71, RPS15AP38, DRAXIN, SMARCC1, HESX1, SKIDA1, SOX12, PATZ1, SMARCA4, RPL36A, FABP7, SYT11, PHLPP1, ZIC3, MID1, CHD7, ARL3, TMEM47, ZNF48, DHFR, ZNF521, LRRC4B, ABAT, COL4A6,
PHF21B, ZNF738, DTX3, GDF11, IGF2BP3, PSRC1, PCDHGC3, CCDC160, AGPAT4, ZNF608, KLHL23, ARVCF, SFRP1, TRIB2, RPS24, NUCKS1, MIDN, BRSK2, UBL5, RPL13A, TENM3, CIB2, PLPPR3, NBEAL1, RPLP1,
PTMA, APELA, RAX, BMP7, PTPRD, EFNB1, DLG3, RCN2, HMGB3, HES1, RPL34, BCL9, MAP2, PTPN13, ALDH7A1, GPR173, ZIC1, MSANTD3-TMEFF1, ZMYM3, TMEM200C, TCF3, UNC119B, SDHC, CRISPLD1, PHF6,
AIF1L, TMEM256, PCGF2, ELFN1, PSIP1, TLE4, MBNL1, ARNT2, SEPTIN3, NKAIN4, ERH, LRP4, IGFBP2, DCHS1, NKAIN1, SLC16A9, POU3F1, ZIC2, PANK1, RPL6P2, GOLGA2P7, GTSE1, MAGED1, ATP1B2, ETV1,
PCDH18, FAT3, PRRC2B, CDH20, CACNG4, KIAA1549, SEPTIN2, COL26A1, FAM131B, RPL17P25, FBXL7, RPS23, TYRO3, NCAN, LGR4, FZD8, TMEFF1, HNRNPD, FGFR2, KIAA1958, ZFHX4, CETN2, PURG, NFATC4, PEA15
